PGRMC1 (Homo sapiens): relations recorded in curated interaction databases

PGRMC1 interacts with ABCD3 (IntAct/BioGRID) [PMID 17353931]; ACACA (BioGRID) [PMID 24981860]; ACE2 (BioGRID) [PMID 34709727]; ACP1 (BioGRID) [PMID 31067491]; ACVR1B (BioGRID) [PMID 36736316]; ADIPOR2 (BioGRID) [PMID 35993436]; ADRB2 (BioGRID) [PMID 23798571]; AGRN (BioGRID) [PMID 29872149]; ALDH3A2 (BioGRID) [PMID 35271311]; AMFR (BioGRID) [PMID 32614325]; ANKRD28 (BioGRID) [PMID 31067491]; ANPEP (BioGRID) [PMID 34709727]; AP3S1 (BioGRID) [PMID 35271311]; ARAF (BioGRID) [PMID 31067491]; ARF6 (BioGRID) [PMID 34079125]; ARHGAP15 (BioGRID) [PMID 35271311]; ARHGAP19 (IntAct/BioGRID) [PMID 32203420]; ATG5 (IntAct) [PMID 17353931]; ATL3 (BioGRID) [PMID 26344197]; ATP13A1 (BioGRID) [PMID 35271311]; ATP2A1 (BioGRID) [PMID 34079125]; ATP2A2 (BioGRID) [PMID 35271311]; ATR (BioGRID) [PMID 31067491]; B3GAT1 (BioGRID) [PMID 34079125]; B3GNT3 (IntAct/BioGRID) [PMID 28514442, 33961781].
PGRMC1 interacts with BAG1 (BioGRID) [PMID 34428256]; BAP1 (BioGRID) [PMID 35446349]; BCAP29 (BioGRID) [PMID 35271311]; BCAP31 (BioGRID) [PMID 21081644, 34079125, 35271311]; BET1 (BioGRID) [PMID 35271311]; BIK (IntAct/BioGRID) [PMID 32296183]; BIRC3 (BioGRID) [PMID 30948266]; BNIP1 (BioGRID) [PMID 35271311]; BSG (BioGRID) [PMID 34709727]; CAMLG (IntAct/BioGRID) [PMID 32296183]; CANX (IntAct/BioGRID) [PMID 21081644, 29568061, 35271311]; CCDC134 (IntAct/BioGRID) [PMID 32296183]; CCDC47 (BioGRID) [PMID 35271311]; CCDC8 (BioGRID) [PMID 24711643]; CD74 (IntAct/BioGRID) [PMID 30833792, 33961781]; CDC34 (BioGRID) [PMID 29564676]; CDC42 (BioGRID) [PMID 31871319]; CDK1 (BioGRID) [PMID 31067491]; CDK2 (BioGRID) [PMID 31067491]; CDK3 (BioGRID) [PMID 31067491]; CDK4 (BioGRID) [PMID 31067491]; CDK5 (BioGRID) [PMID 31067491]; CDS2 (BioGRID) [PMID 35271311]; CENPU (IntAct/BioGRID) [PMID 21900206]; CEPT1 (BioGRID) [PMID 35271311].
PGRMC1 interacts with CFTR (IntAct/BioGRID) [PMID 26618866, 29924966, 36012204]; CIAO1 (IntAct/BioGRID) [PMID 32296183, 37689310]; CISD2 (BioGRID) [PMID 35271311]; CKAP4 (BioGRID) [PMID 34079125, 35271311]; CKB (BioGRID) [PMID 31067491]; CLEC4D (BioGRID) [PMID 34709727]; CLEC4E (BioGRID) [PMID 34709727]; CLUAP1 (BioGRID) [PMID 29615496]; CNR2 (IntAct/BioGRID) [PMID 31616248]; COIL (BioGRID) [PMID 34079125]; COPS5 (IntAct/BioGRID) [PMID 21145461]; COQ8A (IntAct/BioGRID) [PMID 32707033]; CREB3L1 (IntAct/BioGRID) [PMID 25416956]; CTBP1 (IntAct) [PMID 31041561]; CTSL (BioGRID) [PMID 34709727]; CUL3 (IntAct/BioGRID) [PMID 21145461, 35563538]; CUL7 (BioGRID) [PMID 24711643]; CYB5A (BioGRID) [PMID 31536960]; CYP1A2 (IntAct/BioGRID) [PMID 28514442, 33961781]; CYP1B1 (IntAct/BioGRID) [PMID 30833792]; CYP2C18 (BioGRID) [PMID 33961781]; CYP2C8 (IntAct/BioGRID) [PMID 21081644]; CYP2C9 (BioGRID) [PMID 34079125]; CYP3A4 (IntAct/BioGRID) [PMID 21081644]; CYP51A1 (BioGRID) [PMID 35271311].
PGRMC1 interacts with DAD1 (BioGRID) [PMID 35271311]; DDOST (IntAct/BioGRID) [PMID 17353931, 35271311]; DDRGK1 (BioGRID) [PMID 32807901]; DEFB124 (IntAct/BioGRID) [PMID 32296183]; DERL1 (BioGRID) [PMID 34079125]; DHCR24 (IntAct/BioGRID) [PMID 30021884, 35271311]; DHCR7 (BioGRID) [PMID 35271311]; DHFR2 (BioGRID) [PMID 34079125]; DIAPH3 (IntAct/BioGRID) [PMID 30021884]; DNAAF5 (IntAct/BioGRID) [PMID 17353931]; DNAJB1 (BioGRID) [PMID 33957083]; DNAJB3 (BioGRID) [PMID 33957083]; DNAJB4 (BioGRID) [PMID 33957083]; DNAJC1 (BioGRID) [PMID 33957083]; DNAJC12 (BioGRID) [PMID 33957083]; DNAJC19 (BioGRID) [PMID 33957083]; DNAJC25 (BioGRID) [PMID 33957083]; DPP4 (BioGRID) [PMID 34709727]; DUSP21 (BioGRID) [PMID 27432908]; DUSP22 (BioGRID) [PMID 27432908]; DUSP9 (BioGRID) [PMID 27432908, 28675297, 31067491]; E2F4 (BIND) [PMID 11799066]; EFHD1 (IntAct/BioGRID) [PMID 17353931]; EGFR (BioGRID) [PMID 28065597]; EGLN3 (BioGRID) [PMID 26972000].
PGRMC1 interacts with EIF1B (IntAct) [PMID 17353931]; ELOVL5 (BioGRID) [PMID 34079125]; EMC2 (BioGRID) [PMID 35271311]; EMC4 (BioGRID) [PMID 35271311]; EMC8 (BioGRID) [PMID 35271311]; EMD (BioGRID) [PMID 34079125]; EPHB6 (IntAct/BioGRID) [PMID 35384245]; ERGIC1 (BioGRID) [PMID 34079125]; ERGIC2 (BioGRID) [PMID 34079125]; ERLIN2 (BioGRID) [PMID 35271311]; ERMP1 (BioGRID) [PMID 35271311]; ESYT1 (BioGRID) [PMID 35271311]; EVI2B (IntAct/BioGRID) [PMID 32296183]; EZH2 (BioGRID) [PMID 36517590]; FAM241A (BioGRID) [PMID 35271311]; FAS (BioGRID) [PMID 34917906]; FECH (IntAct/BioGRID) [PMID 27599036, 28514442, 33961781]; FGFR1 (BioGRID) [PMID 18022941]; FKBP8 (BioGRID) [PMID 22939629]; FOS (IntAct/BioGRID) [PMID 35140242]; FOXL1 (IntAct/BioGRID) [PMID 35140242]; FURIN (BioGRID) [PMID 34709727]; GATA4 (BioGRID) [PMID 35182466]; GCN1 (BioGRID) [PMID 22939629]; GET3 (IntAct/BioGRID) [PMID 32296183].
PGRMC1 interacts with GID8 (BioGRID) [PMID 33961781]; GJD3 (BioGRID) [PMID 34079125]; GLP1R (BioGRID) [PMID 25044020]; GOLM1 (IntAct/BioGRID) [PMID 32296183]; GORASP2 (BioGRID) [PMID 35271311]; GPX8 (BioGRID) [PMID 35271311]; GRK6 (IntAct/BioGRID) [PMID 32707033]; HACD3 (BioGRID) [PMID 31067491, 35271311]; HDAC1 (BioGRID) [PMID 31067491]; HDAC4 (BioGRID) [PMID 31067491]; HLA-B (IntAct) [PMID 17353931]; HNRNPH1 (BioGRID) [PMID 22939629]; HNRNPU (BioGRID) [PMID 22939629]; HSD17B10 (IntAct/BioGRID) [PMID 29128334]; HSD17B11 (BioGRID) [PMID 34079125]; HSD3B7 (BioGRID) [PMID 34079125]; IFITM1 (BioGRID) [PMID 34709727]; IFITM3 (BioGRID) [PMID 34709727]; IKBKE (IntAct) [PMID 17353931]; ILF3 (BioGRID) [PMID 22939629]; INSIG1 (BIND/BioGRID) [PMID 15782218, 21081644]; ITGB1BP1 (BioGRID) [PMID 25814554]; KASH5 (IntAct/BioGRID) [PMID 32296183]; KBTBD4 (BioGRID) [PMID 33417871]; KCNE5 (IntAct/BioGRID) [PMID 32296183].
PGRMC1 interacts with KLF16 (IntAct/BioGRID) [PMID 35140242]; KLF8 (IntAct/BioGRID) [PMID 35140242]; KNDC1 (BioGRID) [PMID 31067491]; KPNA5 (IntAct) [PMID 25158218]; KRAS (BioGRID) [PMID 34079125]; KRTCAP2 (BioGRID) [PMID 35271311]; LAMP1 (IntAct/BioGRID) [PMID 29568061]; LAMP2 (BioGRID) [PMID 34079125]; LAMP3 (BioGRID) [PMID 34079125]; LBR (BioGRID) [PMID 35271311]; LCLAT1 (BioGRID) [PMID 35271311]; LINC00632 (BioGRID) [PMID 36527092]; LMAN1 (BioGRID) [PMID 34079125]; LMBR1L (BioGRID) [PMID 31073040]; LMNA (BioGRID) [PMID 34079125]; LMNB1 (BioGRID) [PMID 34079125]; LNPK (BioGRID) [PMID 34079125]; LRRC59 (BioGRID) [PMID 34079125]; MAD2L2 (BioGRID) [PMID 30022168]; MAGEF1 (BioGRID) [PMID 29225034]; MAP2K2 (BioGRID) [PMID 31067491]; MAP2K7 (IntAct/BioGRID) [PMID 31067491, 32707033]; MAPT (IntAct) [PMID 35063084]; MARCKS (BioGRID) [PMID 34079125]; MCC (IntAct) [PMID 17353931].
PGRMC1 interacts with MED23 (IntAct/BioGRID) [PMID 25281560]; MICAL2 (BioGRID) [PMID 35271311]; MLEC (BioGRID) [PMID 35271311]; MOB3C (BioGRID) [PMID 37536630]; MPG (IntAct) [PMID 17353931]; MPRIP (BioGRID) [PMID 31067491]; MTNR1A (IntAct/BioGRID/HPRD) [PMID 17215244, 26514267]; MTOR (BioGRID) [PMID 31067491]; MYLK (IntAct/BioGRID) [PMID 32707033]; NBAS (BioGRID) [PMID 35271311]; NCAPD3 (IntAct) [PMID 29028794]; NCDN (BioGRID) [PMID 28561026]; NCLN (BioGRID) [PMID 35271311]; NEK4 (IntAct/BioGRID) [PMID 32707033]; NIPSNAP2 (BioGRID) [PMID 31536960]; NME2 (IntAct) [PMID 17353931]; NPC1 (BioGRID) [PMID 33144569]; NRP1 (BioGRID) [PMID 34709727]; NSF (BioGRID) [PMID 35271311]; NTPCR (BioGRID) [PMID 31067491]; NUP155 (BioGRID) [PMID 34079125]; NUP35 (BioGRID) [PMID 32344865]; OSBP (BioGRID) [PMID 35271311]; OSBPL8 (BioGRID) [PMID 35271311]; OST4 (BioGRID) [PMID 35271311].
PGRMC1 interacts with OSTC (BioGRID) [PMID 35271311]; OTUB1 (IntAct/BioGRID) [PMID 26752685]; OTULIN (BioGRID) [PMID 36398858]; P2RY6 (IntAct/BioGRID) [PMID 30833792]; PAF1 (IntAct/BioGRID) [PMID 24981860]; PAK2 (IntAct) [PMID 17353931]; PAM16 (IntAct/BioGRID) [PMID 21900206]; PANX1 (BioGRID) [PMID 34079125]; PARP16 (IntAct/BioGRID) [PMID 24981860]; PBX4 (IntAct/BioGRID) [PMID 30021884]; PCK2 (BioGRID) [PMID 31067491]; PCSK9 (BioGRID) [PMID 23085658]; PDK3 (BioGRID) [PMID 31067491]; PFKL (BioGRID) [PMID 31067491]; PFKM (BioGRID) [PMID 31067491]; PFKP (BioGRID) [PMID 31067491]; PGAM1 (BioGRID) [PMID 31067491]; PGRMC2 (IntAct/BioGRID) [PMID 32296183, 35271311]; PHB1 (BioGRID) [PMID 27025967]; PHOSPHO1 (IntAct/BioGRID) [PMID 28330616]; PI4KA (BioGRID) [PMID 31067491]; PIGK (BioGRID) [PMID 35271311]; PIK3C3 (BioGRID) [PMID 31067491]; PKM (BioGRID) [PMID 31067491]; PLEKHA4 (BioGRID) [PMID 31091453].
PGRMC1 interacts with PLGRKT (IntAct) [PMID 29568061]; PMAIP1 (BioGRID) [PMID 32913203]; PNKP (BioGRID) [PMID 31067491]; POMK (IntAct/BioGRID) [PMID 32707033]; POR (IntAct/BioGRID) [PMID 21081644, 35271311]; PPP1CA (BioGRID) [PMID 31067491]; PPP1CB (BioGRID) [PMID 31067491]; PPP2R2B (BioGRID) [PMID 31067491]; PPP2R5D (BioGRID) [PMID 31067491]; PPP6C (BioGRID) [PMID 31067491]; PPP6R3 (BioGRID) [PMID 31067491]; PRKACA (BioGRID) [PMID 33957083]; PRKCZ (IntAct/BioGRID) [PMID 32707033]; PSEN1 (IntAct/BioGRID) [PMID 25959826]; PTPN1 (BioGRID) [PMID 27432908, 31067491]; PTPN23 (BioGRID) [PMID 31067491]; PTPN5 (IntAct/BioGRID) [PMID 28330616]; PTPRCAP (BioGRID) [PMID 33961781]; PTPRE (BioGRID) [PMID 27432908]; PTPRK (BioGRID) [PMID 31067491]; PTPRO (BioGRID) [PMID 27432908]; PTPRS (BioGRID) [PMID 31067491]; PTRH2 (BioGRID) [PMID 29568061]; PXMP2 (BioGRID) [PMID 34079125]; RAB29 (BioGRID) [PMID 35271311].
PGRMC1 interacts with RAB35 (BioGRID) [PMID 34079125]; RAB3B (BioGRID) [PMID 34079125]; RAB4A (BioGRID) [PMID 34079125]; RAB5C (BioGRID) [PMID 34079125]; RAB9A (BioGRID) [PMID 34079125, 35271311]; RAF1 (BioGRID) [PMID 36244648]; RB1CC1 (BioGRID) [PMID 34226595]; RCHY1 (BioGRID) [PMID 34091597]; RDH11 (BioGRID) [PMID 35271311]; RECQL4 (BioGRID) [PMID 29229926]; REEP5 (BioGRID) [PMID 34079125]; RER1 (BioGRID) [PMID 35271311]; RHBDD1 (BioGRID) [PMID 31177093]; RHOA (BioGRID) [PMID 31871319]; RHOC (BioGRID) [PMID 31871319]; RIN3 (IntAct/BioGRID) [PMID 32552912]; RINT1 (BioGRID) [PMID 35271311]; RNASEL (IntAct/BioGRID) [PMID 32707033]; RNF13 (BioGRID) [PMID 19292867]; RNF20 (BioGRID) [PMID 31067491]; RNF4 (BioGRID) [PMID 29180619]; RPA1 (BioGRID) [PMID 24332808]; RPA2 (BioGRID) [PMID 24332808]; RPA3 (BioGRID) [PMID 24332808]; RPN1 (BioGRID) [PMID 34079125, 35271311].
PGRMC1 interacts with RPN2 (BioGRID) [PMID 34079125, 35271311]; RPS20 (BioGRID) [PMID 22939629]; RPS6KA5 (IntAct/BioGRID) [PMID 32707033]; RTN3 (BioGRID) [PMID 35271311]; RTN4 (BioGRID) [PMID 35271311]; RUFY1 (BioGRID) [PMID 36282215]; SCAP (BIND/HPRD) [PMID 15782218]; SCCPDH (BioGRID) [PMID 33961781]; SCD (BioGRID) [PMID 35271311]; SCD5 (BioGRID) [PMID 35271311]; SCFD1 (BioGRID) [PMID 35271311]; SEC61B (BioGRID) [PMID 32788342, 34079125, 35271311]; SEC62 (BioGRID) [PMID 34079125]; SEC63 (BioGRID) [PMID 33957083]; SENP3 (BioGRID) [PMID 31067491]; SFXN1 (IntAct/BioGRID) [PMID 17353931]; SGTB (IntAct/BioGRID) [PMID 32296183]; SLC15A3 (IntAct/BioGRID) [PMID 30833792]; SLC15A4 (IntAct) [PMID 32433612]; SLC16A11 (IntAct) [PMID 28666119]; SLC35B1 (BioGRID) [PMID 35271311]; SLC6A3 (BioGRID) [PMID 34709416]; SLC7A5 (BioGRID) [PMID 24981860]; SPCS2 (BioGRID) [PMID 22939629, 35271311]; SPCS3 (BioGRID) [PMID 35271311].
PGRMC1 interacts with SPTLC1 (BioGRID) [PMID 35271311]; SRPRB (BioGRID) [PMID 35271311]; SRSF3 (BioGRID) [PMID 22939629]; SSR1 (BioGRID) [PMID 34079125, 35271311]; SSR3 (BioGRID) [PMID 35271311]; SSR4 (BioGRID) [PMID 35271311]; ST7 (BioGRID) [PMID 29395067]; STIM1 (BioGRID) [PMID 34079125]; STK38L (IntAct) [PMID 30108113]; STT3A (BioGRID) [PMID 35271311]; STT3B (BioGRID) [PMID 35271311]; STX18 (BioGRID) [PMID 35271311]; STX4 (BioGRID) [PMID 34079125]; STX5 (BioGRID) [PMID 35271311]; STYXL2 (BioGRID) [PMID 31067491]; TAF1 (BIND) [PMID 12808131]; TCTN3 (IntAct/BioGRID) [PMID 26638075]; TECR (BioGRID) [PMID 35271311]; TGOLN2 (IntAct/BioGRID) [PMID 29568061]; TIMP2 (IntAct) [PMID 17353931]; TMCO1 (BioGRID) [PMID 35271311]; TMED10 (BioGRID) [PMID 35271311]; TMED2 (BioGRID) [PMID 35271311]; TMED3 (BioGRID) [PMID 35271311]; TMED7 (BioGRID) [PMID 35271311].
PGRMC1 interacts with TMED9 (BioGRID) [PMID 35271311]; TMEM213 (BioGRID) [PMID 32296183]; TMEM33 (BioGRID) [PMID 35271311]; TMEM41B (BioGRID) [PMID 30352685]; TMPO (BioGRID) [PMID 35271311]; TMPRSS11B (BioGRID) [PMID 34709727]; TMPRSS2 (BioGRID) [PMID 34709727]; TMPRSS4 (BioGRID) [PMID 34709727]; TMT1A (BioGRID) [PMID 34079125]; TOMM5 (BioGRID) [PMID 31536960]; TOP3B (BioGRID) [PMID 34709727]; TRAF6 (IntAct) [PMID 17353931]; TRIM25 (BioGRID) [PMID 29117863]; TRIM31 (BioGRID) [PMID 34650049]; TRIM67 (BioGRID) [PMID 36215168]; TTBK2 (BioGRID) [PMID 31067491]; UBA1 (BioGRID) [PMID 31067491]; UBA2 (BioGRID) [PMID 31067491]; UBB (BioGRID) [PMID 31067491]; UBE3B (BioGRID) [PMID 31067491]; UBE3C (BioGRID) [PMID 31067491]; UBE4B (BioGRID) [PMID 31067491]; UBL4A (BioGRID) [PMID 23246001]; UBR4 (BioGRID) [PMID 31067491]; UBR5 (BioGRID) [PMID 31067491].
PGRMC1 interacts with UFL1 (BioGRID) [PMID 32807901, 35271311]; UHRF2 (BioGRID) [PMID 31067491]; UNC93B1 (IntAct/BioGRID) [PMID 30833792]; USP24 (BioGRID) [PMID 31067491]; USP5 (BioGRID) [PMID 31067491]; USP7 (BioGRID) [PMID 31067491]; USP9X (BioGRID) [PMID 31067491]; VAPA (BioGRID) [PMID 35271311]; VAPB (BioGRID) [PMID 35271311]; VCP (BioGRID) [PMID 35271311]; VDAC1 (IntAct/BioGRID) [PMID 29128334, 31536960]; VHL (IntAct) [PMID 17353931]; VIRMA (BioGRID) [PMID 29507755, 35271311]; VMP1 (IntAct/BioGRID) [PMID 30833792]; WDR5 (BioGRID) [PMID 33022573]; WDR76 (BioGRID) [PMID 31353912]; WWOX (BioGRID) [PMID 30619736]; ZMPSTE24 (BioGRID) [PMID 35271311]; ZNF432 (IntAct/BioGRID) [PMID 30021884]; ZNF598 (BioGRID) [PMID 28685749]; ZNF629 (BioGRID) [PMID 35271311]; ZNF71 (IntAct/BioGRID) [PMID 32296183]; ZRANB1 (BioGRID) [PMID 35944360]; ZW10 (BioGRID) [PMID 35271311].
PGRMC1 is in a complex with SCAP (CORUM) [PMID 15782218].